# S2 vertebral cartilage condensation

Organism: Mus musculus
Source: Alliance of Genome Resources curated wild-type expression
Aspect: anatomical structure

Genes expressed here (6):
- Pax1 (paired box 1): (TS20, RNA in situ) PMID:8625838
- Hoxa5 (homeobox A5): (TS20, RNA in situ) PMID:9603431; (TS20, RNA in situ) PMID:1976088
- Hoxc10 (homeobox C10): (TS20, RNA in situ) PMID:9242489
- Hoxd8 (homeobox D8): (TS20, RNA in situ) PMID:1982431
- Hoxc9 (homeobox C9): (TS20, RNA in situ) PMID:9242489
- Hoxc5 (homeobox C5): (TS20, RNA in situ) PMID:1976088

Identifier: EMAPA:19388
Parent terms: is a sacral vertebral cartilage condensation
